GOMF_2_ACYLGLYCEROL_O_ACYLTRANSFERASE_ACTIVITY
Homo sapiens, MSigDB 2026.2.Hs, GO molecular function

2-acylglycerol O-acyltransferase activity

Exact source: GO:0003846

Members (8):
- AWAT2 (acyl-CoA wax alcohol acyltransferase 2)
- DGAT1 (diacylglycerol O-acyltransferase 1)
- DGAT2 (diacylglycerol O-acyltransferase 2)
- LPGAT1 (lysophosphatidylglycerol acyltransferase 1)
- MOGAT1 (monoacylglycerol O-acyltransferase 1)
- MOGAT2 (monoacylglycerol O-acyltransferase 2)
- MOGAT3 (monoacylglycerol O-acyltransferase 3)
- TMEM68 (transmembrane protein 68)
